Organism: Homo sapiens
Source: Alliance of Genome Resources disease annotations
Evidence codes: IAGP association of genotype and phenotype; IEA electronic annotation

Associated genes (1):
- BBS5: implicated, IAGP | implicated via orthology, IEA based on Bbs5 (Mmu)

Disease: Bardet-Biedl syndrome 5
A Bardet-Biedl syndrome that has material basis in homozygous mutation in the BBS5 gene on chromosome 2q31.
Identifier: DOID:0110127
Synonyms: BBS5; BBS5-related condition
Parent terms: is a Bardet-Biedl syndrome
